# Phage_1-2 iModulon

Organism: Streptococcus pyogenes
Source: iModulonDB, dataset modulome
Method: independent component analysis of an RNA expression compendium
Expression variance explained: 4.16%

Member genes:
- ulaC (SP5448_00925): PTS system ascorbate-specific transporter subunit IIA [Carbohydrate transport and metabolism]
- WQ51_05710 (SP5448_01165): hypothetical protein [Function unknown]
- SP5448_02210: hypothetical protein [Function unknown]
- SP5448_02215: hypothetical protein [Function unknown]
- ps115_1 (SP5448_02220): XRE family transcriptional regulator [Transcription]
- SP5448_02335: terminase [Replication, recombination and repair]
- SP5448_02340: hypothetical protein [Replication, recombination and repair]
- SP5448_02345: phage portal protein [Function unknown]
- SP5448_02350: hypothetical protein [Function unknown]
- SP5448_02355: hypothetical protein [Function unknown]
- SP5448_02360: hypothetical protein [Function unknown]
- SP5448_02365: phage capsid scaffolding protein [Function unknown]
- SP5448_02370: hypothetical protein [Function unknown]
- SP5448_02375: hypothetical protein [Function unknown]
- SP5448_02380: hypothetical protein [Function unknown]
- SP5448_02385: hypothetical protein [Function unknown]
- SP5448_02390: hypothetical protein [Function unknown]
- SP5448_02395: hypothetical protein [Cell motility]
- SP5448_02400: hypothetical protein [Function unknown]
- SP5448_02405: hypothetical protein [Function unknown]
- sca1 (SP5448_02410): tail protein [Cell cycle control, cell division, chromosome partitioning]
- SP5448_02415: hypothetical protein [Function unknown]
- SP5448_02420: peptidase [Function unknown]
- SP5448_02425: hyaluronoglucosaminidase [Function unknown]
- SP5448_02430: hypothetical protein [Function unknown]
- SP5448_02435: hypothetical protein [Function unknown]
- SP5448_02445: hypothetical protein [Function unknown]
- SP5448_02450: membrane protein [Function unknown]
- SP5448_02455: membrane protein [Function unknown]
- SP5448_02460: membrane protein [Function unknown]
- SP5448_02465: lysin [Function unknown]
- SP5448_02475: hypothetical protein [Function unknown]
- SP5448_02680: enterocin immunity protein [Function unknown]
- ecsA2 (SP5448_02685): 3-dehydroquinate dehydratase [Defense mechanisms]
- XK27_00765 (SP5448_02690): ABC transporter permease [Function unknown]
- SP5448_03665: hypothetical protein [Function unknown]
- SP5448_03720: hypothetical protein [Function unknown]
- inlA (SP5448_04060): internalin [Intracellular trafficking, secretion, and vesicular transport]
- SP5448_04445: hypothetical protein [Function unknown]
- SP5448_04555: hypothetical protein [Function unknown]
- SP5448_04660: ABC transporter permease [Defense mechanisms]
- skfE (SP5448_04665): ABC transporter [Defense mechanisms]
- yvoA_1 (SP5448_04670): GntR family transcriptional regulator [Transcription]
- XK27_06785 (SP5448_04780): macrolide ABC transporter ATP-binding protein [Defense mechanisms]
- clpL (SP5448_06095): Clp protease ClpX [Posttranslational modification, protein turnover, chaperones]
- SP5448_06230: transposase [Replication, recombination and repair]
- glpQ (SP5448_06315): glycerophosphodiester phosphodiesterase [Energy production and conversion]
- SP5448_06320: membrane protein [Defense mechanisms]
- macB_1 (SP5448_06325): macrolide ABC transporter ATP-binding protein [Defense mechanisms]
- acrA (SP5448_06330): ABC transporter substrate-binding protein [Cell wall/membrane/envelope biogenesis]
- pacL (SP5448_06975): ATPase [Inorganic ion transport and metabolism]
- sic1.01 (SP5448_08725): lysis inhibitor protein [Function unknown]
- SP5448_08730: M protein, serotype 24 [Cell cycle control, cell division, chromosome partitioning]
- ywzG (SP5448_09235): PadR family transcriptional regulator [Transcription]

Regulator: Phage_1
Category: Uncharacterized
Overlap with the known regulon: precision 46%, recall 53%
